# acromesomelic dysplasia, Grebe type

Organism: Danio rerio
Source: Alliance of Genome Resources disease annotations
Evidence codes: IEA electronic annotation

An acromesomelic dysplasia that has material basis in homozygous or compound heterozygous mutation in the CDMP1 gene on chromosome 20q11.

Associated genes (1):
- gdf5 (growth differentiation factor 5): implicated via orthology, IEA based on GDF5 (Hsa), Gdf5 (Mmu)

Identifier: DOID:0080052
Synonyms: acromesomelic dysplasia 2A; AMD2A; AMDG; Brazilian achondrogenesis; chondrodysplasia, Grebe type; Grebe chondrodysplasia
Parent terms: is a autosomal recessive disease; is a acromesomelic dysplasia; is a Musculoskeletal Abnormalities
